GO term: midbrain-hindbrain boundary morphogenesis
Species: Macaca mulatta
Database: Gene Ontology annotations
Description: The process in which the anatomical structure of the midbrain-hindbrain boundary is generated and organized. The midbrain-hindbrain domain of the embryonic brain is comprised of the mesencephalic vesicle and the first rhombencephalic vesicle at early somitogenesis stages. An organizing center at the boundary patterns the midbrain and hindbrain primordia of the neural plate.
Identifier: GO:0021555
Synonyms: isthmus morphogenesis; MHB morphogenesis
Parent terms: is a embryonic morphogenesis; part of midbrain-hindbrain boundary development
Aspect: biological process
Evidence codes: IEA electronic annotation

Genes annotated directly (1):
- KDM2B (lysine demethylase 2B): involved in, IEA
